abnormal agouti pigmentation
Mus musculus (genes given as human orthologs), Harmonizome dataset MPO Gene-Phenotype Associations

amount and distribution of yellow pigment (phaeomelanin) relative to black or brown pigment (eumelanin) is variably increased or decreased compared with a wild-type agouti pattern resulting in a range of coat color from yellow to almost black (Mammalian Phenotype Ontology, MP_0012076)

Link: http://www.informatics.jax.org/searches/Phat.cgi?id=MP:0012076
Set type: phenotype
Association: gene-phenotype associations from phenotyping studies of knockout mice
Measurement: association by various assays depending on phenotype

Genes (19):
- ASIP (agouti signaling protein)
- ATRN (attractin)
- CBL (Cbl proto-oncogene)
- CUX1 (cut like homeobox 1)
- DRD2 (dopamine receptor D2)
- EDA (ectodysplasin A)
- EDAR (ectodysplasin A receptor)
- GNA11 (G protein subunit alpha 11)
- GNAQ (G protein subunit alpha q)
- MC1R (melanocortin 1 receptor)
- MGRN1 (mahogunin ring finger 1)
- MITF (melanocyte inducing transcription factor)
- OCA2 (OCA2 melanosomal transmembrane protein)
- PEPD (peptidase D)
- POMC (proopiomelanocortin)
- SOX18 (SRY-box transcription factor 18)
- SOX2 (SRY-box transcription factor 2)
- TMEM79 (transmembrane protein 79)
- TP53 (tumor protein p53)
